microRNA set: STAT1
Species: Homo sapiens
Database: miEAA, miRTarBase mature

microRNAs (19):
hsa-miR-1183, hsa-miR-140-5p, hsa-miR-145-5p, hsa-miR-146a-5p, hsa-miR-150-5p, hsa-miR-155-5p, hsa-miR-203a-3p, hsa-miR-203b-3p, hsa-miR-223-3p, hsa-miR-34a-5p, hsa-miR-450a-5p, hsa-miR-4693-5p, hsa-miR-5009-3p, hsa-miR-500a-5p, hsa-miR-501-5p, hsa-miR-605-5p, hsa-miR-615-3p, hsa-miR-653-5p, hsa-miR-7158-3p
